# hsa-miR-550a-3-5p

Organism: Homo sapiens
Source: DIANA-TarBase v9

Targets supported by HITS-CLIP (275):
ABCA3, ABI2, ADAM9, ADAMTS9, AFDN, AFF4, ALDH1B1, ALDH2, AMIGO2, APLP2, ARHGEF12, ATP1A1, ATP1A2, ATP2B1, ATP2B3, ATP2B4, ATP5PB, ATP6V0A2, ATXN1L, BCAT2, BCL2L11, BCL9L, BRWD3, CACNA1G, CACNB1,
CAMSAP3, CBX5, CCDC138, CCDC186, CCDC88A, CDSN, CEL, CENPF, CEP170, CHD8, CIC, CKAP5, CLCN3, CLTC, CNIH1, CNNM4, CNOT2, COX7A2, CSPP1, CSRNP3, CTBP2, CUL4A, DCAF6, DCLK1, DCX,
DENND2C, DEPDC5, DHCR24, DHX9, DICER1, DIP2C, DLG2, DLG5, DMXL1, DNAJC6, DOLK, DPH5, DPYSL5, DYNC1H1, ECT2, EEF1AKMT3, EEF2, EEPD1, ENSG00000198211, ENSG00000257390, ENSG00000285238, ENSG00000285245, ENSG00000285404, ENSG00000290315, EPM2AIP1,
FAM120A, FBXO21, FDFT1, FEM1C, FNIP1, FOXN2, FST, FTO, GCFC2, GIGYF2, GJD2, GTF2A1, H1-10, H3C2, HBP1, HECW1, HERC1, HGSNAT, HMCN1, HNF4A, HNRNPDL, HSD17B10, IDH2, IGSF9B, INO80,
INTS3, IPO7, IQCJ-SCHIP1, IQGAP2, ITPK1, ITPRID2, KDM1A, KDM1B, KIAA0232, KIAA1549L, KIF1A, KITLG, KRR1, KRT8, LGR4, LIN54, LMLN, LNPK, LONP2, LPCAT1, LSM11, LYPD6, MAP4K4, MARCHF7, MAT2A,
MEGF8, MON2, MT-ND5, MTMR9, MYCBP, MYO1D, MYO5B, N4BP3, NAA25, NCK2, NCKAP5, NCOA3, NCOR1, NEDD1, NEMF, NMT2, NNT, NOP2, NOTCH2, NOVA1, NR3C1, NTN1, NUP153, ODF2L, OGA,
OTUD5, PAK1IP1, PAM, PANK2, PAXBP1, PCDHB12, PCGF5, PDCD6IP, PDIK1L, PDRG1, PHACTR1, PHF20L1, PIGK, PLCB3, PLK2, PLS3, PMS1, PPM1E, PPTC7, PRICKLE2, PRKAR1A, PRP4K, PRPF8, PSMA7, PSMB2,
PSMB3, PSMD11, PSME4, PTEN, PTPN3, PTPN4, PTPRF, PURB, PYGL, QRICH1, RAB1B, RALGDS, RBBP6, RBM25, RC3H2, RFX3, RHOG, RNF26, RO60, ROBO1, RPL14, RPRD1A, RPS5, RSBN1L, SARNP,
SCAF4, SCHIP1, SEC23IP, SEC31A, SEPHS1, SERINC1, SERPINE1, SESN2, SETD5, SEZ6L2, SLC33A1, SLC38A2, SLC44A1, SLC5A3, SLC67A2, SMARCA2, SNURF, SNX27, SOX11, SOX4, SP1, SP3, SPAG1, SPEN, SSH2,
STX6, STXBP1, SUCLG1, SUGP2, SYT1, TBC1D20, TBCEL, TBR1, TCEAL7, TET1, TFG, TGFBR2, TIE1, TKT, TLCD4, TLK2, TM7SF3, TMED7, TMEM248, TRAM1, TRIM37, TRIP12, TSC2, TSR1, TTR,
TXLNA, UBE2Q1, UBE2Q2, UBR5, USO1, USP46, USP47, VBP1, VDAC2, VPS36, WBP1L, WDR45B, XPOT, XPR1, XRN2, YWHAZ, ZBED4, ZC3H11C, ZC3H7A, ZDHHC23, ZER1, ZFAND3, ZNF24, ZNF618, ZNF664

Targets supported by HITS-CLIP, PAR-CLIP (18):
ADPGK, AKAP13, AP1G1, BZW1, CAPRIN1, CNOT1, FOXJ3, GJC1, LCOR, MED13, MTDH, NEDD4L, PAPOLA, PICALM, RAB11FIP2, RAB30, TNRC6B, VKORC1L1

Targets supported by PAR-CLIP (210):
PRDM4, TALDO1, SRSF4, PHIP, NKD1, ZBTB38, NFIL3, THEM4, HYCC2, PRDM1, NUFIP2, ZNF623, ZKSCAN1, TAF9, ZRANB1, WSB2, KIFC2, ZBTB4, PDGFRB, CDC42EP3, SEMA4C, PRPF40B, PKN2, COPS2, RETREG2,
FRS2, KLHL9, KIF11, HNRNPR, SMNDC1, CLOCK, ANXA7, ZNF644, SPSB1, PSME3, WDR44, ELK3, DCBLD1, SPTBN1, RASA2, MOB1A, PELI1, PHC3, NACA, TMX3, CHD9, WDR36, ZNF85, AGO2, RAC1,
CBFB, RPL13A, TSPYL4, IFIH1, BTG2, PSMG2, PTPRA, EWSR1, LNPEP, USF3, SOCS5, RAB11A, MSANTD2, SELENOT, GPSM2, UBN2, PLEKHA3, ZNF507, IL10RB, PI4KB, NUP205, B2M, COG5, TTC39C, ESYT1,
HMG20A, SLC2A1, ABRAXAS2, DHX40, SIAH1, HACD4, SRPK2, TM9SF3, ZNF460, ABI1, KMT2E, ZFAT, RPS14, NFAT5, SRPRA, TNKS, EIF4G3, NRDC, RNASEK, FOXM1, NFIB, USP3, GIGYF1, KYAT3, ZBTB44,
DPY19L1, KMT2C, LYN, BCCIP, ZNF680, LTN1, SEH1L, POP1, MGA, ZNF621, DHX15, PLXNB2, MEF2A, LMTK2, GCNT2, MAP3K11, FAM193A, FADS1, PRRC2C, PTPRJ, RFTN1, TET2, DUSP22, NFIC, SLC61A1,
SRCAP, MBD2, RIC1, GRK3, SLC20A1, SAMSN1, RNF19B, UBE2D3, ZBTB20, SPAST, TFAP4, MYD88, SYNCRIP, ACSL4, RASSF5, SETX, RPS6KB1, EIF3B, FEM1B, AP3M1, MLLT10, MACROD2, CALM2, IGIP, ZFC3H1,
SEC24C, MEF2C, KAT6A, GTF2H1, OSBPL1A, SACM1L, UQCRB, LRRC8E, TRIB1, CCNG1, AGO1, SH3PXD2A, BNC2, RUNDC1, RPA1, PLEK, ZNF652, MBD6, CDKN1B, ERICH1, PPP1R12A, PDHX, C18orf54, DCLRE1B, RAB3GAP1,
YIPF5, RNF111, ZMYND8, KARS1, SERTAD2, ZNF654, POLR2C, ERGIC3, ATP5F1C, UQCRC2, TRAK2, NIPSNAP3A, AKIRIN1, PREX1, KRAS, RFX7, NDUFA6, TBPL1, KDM3A, ZDHHC5, SRSF6, C6orf89, SBNO1, FHIP2A, MAP3K2,
GALNT3, ZNF148, TCERG1, SFMBT1, HELZ, MIER3, AMBRA1, GTF3C4, RELCH, DCTN1
